# epithelial cell-cell adhesion

Organism: Homo sapiens
Source: Harmonizome dataset GO Biological Process Annotations 2023
Set type: biological process
Association: gene-biological process associations from curated gene annotations
Measurement: association by literature curation

The attachment of an epithelial cell to another epithelial cell via adhesion molecules. (Gene Ontology, GO_0090136)

Genes (12):
CAMSAP3 CCN3 DSP ITGB5 JUP KIFC3 KIT PLEKHA7 POPDC1 SERPINB8 THBS4 VCL

Link: http://amigo.geneontology.org/amigo/term/GO_0090136
